Organism: Homo sapiens
Source: DisGeNET, all sources
Class: Disease or Syndrome

Score 0.3 or more (8):
PMP22, POMC, SCN1A, SCN9A, STXBP1, RAPGEF2, TNRC6A, SAMD12

Disease: Benign Infantile Myoclonic Epilepsy
UMLS: C0751120
